Organism: Macaca mulatta
Source: Gene Ontology annotations
Aspect: molecular function
Evidence codes: IBA biological aspect of ancestor; IEA electronic annotation

Genes annotated directly (5):
- APOA1 (apolipoprotein A1): enables, IBA; IEA
- APOA2 (apolipoprotein A2): enables, IEA
- APOA4 (apolipoprotein A4): enables, IBA; IEA
- APOA5 (apolipoprotein A5): enables, IBA
- APOE (apolipoprotein E): enables, IBA; IEA

GO term: phosphatidylcholine-sterol O-acyltransferase activator activity
Binds to and increases the activity of phosphatidylcholine-sterol O-acyltransferase.
Identifier: GO:0060228
Parent terms: is a enzyme activator activity
